nicotinamide adenine dinucleotide metabolic pathway
Rattus norvegicus, Rat Genome Database Pathway Ontology annotations

Those metabolic reactions involved in the synthesis and utilization of nicotinamide adenine dinucleotide (NAD). There are several routes leading to NAD biosynthesis from various sources. NAD, in addition to its well known role as a cofactor in redox reactions, also serves as a substrate for several classes of enzymes.

Identifier: PW:0002580
Synonyms: NAD metabolic pathway
Parent terms: is a metabolic pathway of cofactors, vitamins, nutrients
Child terms with annotated genes: nicotinamide adenine dinucleotide biosynthetic pathway (9); nicotinamide adenine nucleotide utilization pathway (32)
Evidence codes: ISO sequence orthology

Genes annotated directly (18):
- Slc22a13 (solute carrier family 22 member 13): ISO PMID:25837229
- Gpd1 (glycerol-3-phosphate dehydrogenase 1): ISO from SMPDB; ISO PMID:16368075; ISO PMID:18020963
- Nnt (nicotinamide nucleotide transhydrogenase): ISO PMID:20007326
- Gapdh (glyceraldehyde-3-phosphate dehydrogenase): ISO from SMPDB
- Got1 (glutamic-oxaloacetic transaminase 1): ISO PMID:16368075; ISO PMID:18020963
- Slc25a11 (solute carrier family 25 member 11): ISO from SMPDB
- Gpd2 (glycerol-3-phosphate dehydrogenase 2): ISO from SMPDB; ISO PMID:16368075; ISO PMID:18020963
- Nadk (NAD kinase): ISO PMID:25641397
- Slc25a12 (solute carrier family 25 member 12): ISO from SMPDB; ISO PMID:16368075; ISO PMID:18020963
- Slc25a13 (solute carrier family 25 member 13): ISO PMID:16368075
- Slc36a4 (solute carrier family 36 member 4): ISO PMID:25837229
- Mdh2 (malate dehydrogenase 2): ISO from SMPDB; ISO PMID:16368075; ISO PMID:18020963
- Slc1a3 (solute carrier family 1 member 3): ISO PMID:16368075; ISO PMID:18020963
- Nadk2 (NAD kinase 2, mitochondrial): ISO PMID:25641397
- Got2 (glutamic-oxaloacetic transaminase 2): ISO from SMPDB; ISO PMID:16368075; ISO PMID:18020963
- Slc5a8 (solute carrier family 5 member 8): ISO PMID:25837229
- Slc7a5 (solute carrier family 7 member 5): ISO PMID:25837229
- Mdh1 (malate dehydrogenase 1): ISO PMID:16368075; ISO PMID:18020963

Further genes annotated to more specific terms (41):
Aplf, Bst1, Cd38, Chfr, Macrod1, Macrod2, Nadsyn1, Nampt, Naprt, Nmnat1, Nmnat2, Nmnat3, Nmrk1, Nmrk2, Oard1, Parg, Parp1, Parp10, Parp11, Parp12, Parp14, Parp16, Parp2, Parp3, Parp4,
Parp6, Parp8, Parp9, Qprt, Rnf146, Sirt1, Sirt2, Sirt3, Sirt4, Sirt5, Sirt6, Sirt7, Tiparp, Tnks, Tnks2, Zc3hav1
